# proteolysis

Organism: Pseudomonas aeruginosa PAO1
Source: Gene Ontology annotations
Aspect: biological process
Evidence codes: IBA biological aspect of ancestor; IDA direct assay; IEA electronic annotation

The hydrolysis of proteins into smaller polypeptides and/or amino acids by cleavage of their peptide bonds.

Genes annotated directly (6):
- PA4498 (metallopeptidase): involved in, IBA
- prpL: involved in, IDA PMID:9642237
- PA2939 (aminopeptidase): involved in, IDA PMID:11533066; IEA; IBA
- lasB (elastase LasB): involved in, IDA PMID:1597429; IEA; IBA
- pepP (aminopeptidase): involved in, IBA
- lasA (protease LasA): involved in, IDA PMID:1597429; IEA

Genes annotated directly: involved in, IEA (49):
aprA, dacC, lspA, PA2748, pmbA, PA1304, pepN, PA3695, PA5047, pqqF, PA1005, hslV, PA4474, PA3326, PA1303, pbpG, PA1762, PA2973, PA2621, PA2529, PA4143, PA4576, PA2393, lepB, prc,
lon, PA3047, PA1327, PA2168, PA0277, PA5396, PA2530, PA3649, clpP1, PA2831, PA5080, mucD, PA4632, PA4048, PA4016, PA1953, PA1876, PA0779, lexA, PA5134, prlC, map, PA4677, pqqH

Genes annotated directly: involved in, IEA; IBA (12):
pepA, PA3054, PA2283, PA1242, PA0328, ftsH, htpX, PA3535, PA3247, algW, PA2286, PA1832

Further genes annotated to more specific terms (1):
PA2783

Identifier: GO:0006508
Synonyms: peptidolysis
Parent terms: is a protein metabolic process
Child terms with annotated genes: protein processing (3); self proteolysis (1)
